Organism: Mus musculus
Source: miEAA, miRTarBase mature

microRNAs (2):
- mmu-miR-124-3p
- mmu-miR-324-3p

microRNA set: Crat
